GO term: intrinsic apoptotic signaling pathway in response to endoplasmic reticulum stress
Species: Canis lupus familiaris
Database: Gene Ontology annotations
Description: The series of molecular signals in which an intracellular signal is conveyed to trigger the apoptotic death of a cell. The pathway is induced in response to a stimulus indicating endoplasmic reticulum (ER) stress, and ends when the execution phase of apoptosis is triggered. ER stress usually results from the accumulation of unfolded or misfolded proteins in the ER lumen.
Identifier: GO:0070059
Synonyms: apoptosis in response to ER stress; apoptosis triggered by ER stress; endoplasmic reticulum stress-induced apoptosis; ER stress-induced apoptosis; intrinsic apoptotic signaling pathway induced by endoplasmic reticulum stress
Parent terms: is a response to endoplasmic reticulum stress; is a intrinsic apoptotic signaling pathway
Aspect: biological process
Evidence codes: IBA biological aspect of ancestor; IEA electronic annotation

Genes annotated directly: involved in, IBA; IEA (6):
- MAP3K5 (mitogen-activated protein kinase kinase kinase 5)
- ERN2 (endoplasmic reticulum to nucleus signaling 2)
- DDIT3 (DNA damage inducible transcript 3)
- RNF186 (ring finger protein 186)
- BBC3 (BCL2 binding component 3)
- ERN1 (endoplasmic reticulum to nucleus signaling 1)

Genes annotated directly: involved in, IEA (15):
APAF1, ATF4, BAG6, BAK1, CEBPB, DAB2IP, DNAJC10, ERO1A, GSK3B, LOC102153893, QRICH1, SELENOK, TMEM117, TMEM238L, TRIB3
